Organism: Homo sapiens
Source: ChEA3 tissue library, upper GI
Content: genes co-expressed with the factor in samples of this tissue

Co-expressed genes (300):
RP11-927P21.11, IGKV1OR2-2, TRBV4-3, IGKV2OR22-3, SCGB1D1, TRBV6-2, IGHV3OR16-6, TRAV25, TRBV6-1, IGLV3-32, TRBJ1-1, TRBV21-1, IGKV1-32, TRAV29DV5, DBX2, IGHV3-25, IGHV3-65, DUX4L7, TEX44, RP11-340M11.1, SMR3A, AC112220.2, CD8B2, RP11-553L6.3, NUTF2P5,
IGLC6, RP11-432M8.13, IGLC4, RP11-568A7.1, UGT1A12P, OPN1MW3, XXBAC-BPGBPG34I8.1, RP11-136B18.1, AL591704.7, TRAJ19, TRAV1-1, RP11-790I12.6, RP11-271K11.6, LCE2C, TRBV10-3, TRBJ1-6, TRAV35, RP1-20N2.7, PUDPP1, IGKV2-26, TRBV18, GH1, DBIP2, VHLL, NKAIN1P1,
CCNG2P1, AC007908.1, TRDV1, AC009491.2, H1-7, IGHV7-34-1, TRAJ1, PPP1R10P1, CTD-2545G14.2, TRBV12-5, USP9YP2, CTBP2P3, IGHJ6, RP5-1168A5.1, TOMM22P2, RP11-566K19.11, CTD-3187F8.6, RP11-812E19.14, TRBV5-1, CTD-2057D4.2, RP11-746M1.8, VN1R28P, RP6-99M1.1, TRAJ4, RP11-583F24.7,
RP11-1236K1.11, TRAV2, IGLC5, AC016717.1, RPL26P20, RP1-72E17.2, OR7E39P, MAGEA3, TRAJ13, RP4-775C13.3, MED28P2, MTCO1P52, CPXCR1, TRAJ58, RP11-676B18.2, SLC25A47P1, GU182351.6, RP11-521D12.4, AL121657.4, AC104306.4, DEFB108E, IGKV2D-26, CTD-3116E22.6, OR6B2, OR1E2,
WBP1LP4, ANP32BP2, CYP46A4P, AC008746.10, CHEK2P3, GS1-304P7.2, RP11-93O14.1, RP11-713P14.1, TRBV4-2, CTD-2151A2.3, IGLCOR22-2, RP11-10A7.1, RP11-382N13.6, RP11-448N11.1, RP4-753D5.3, RP5-1025A1.2, RP11-2G1.2, RP11-163O19.11, RP11-747E23.1, H2AC3P, MTND4LP21, AB019438.66, ABC8-43014700C16.1, ABC9-43961700F1.1, ABHD17AP7,
ABHD17AP8, AC002486.3, AC004386.3, AC005042.1, AC005609.2, AC006328.1, AC006335.10, AC006335.6, AC006366.3, AC006499.9, AC006989.2, AC007064.29, AC007274.5, AC007322.3, AC007322.5, AC007742.3, AC007967.2, AC008622.1, AC008641.1, AC008984.5, AC009121.1, LINC03052, AC009892.2, AC010086.5, AC010141.1,
AC010141.4, AC010141.8, AC010518.2, AC010518.3, AC011380.1, AC012005.2, AC012363.1, AC013269.5, AC016734.1, AC018902.1, AC022210.1, AC023274.4, AC024361.1, AC026449.1, AC027124.3, AC055866.1, AC062016.1, AC069499.1, AC073130.2, AC073987.2, AC074033.1, AC078974.2, AC080002.1, AC083939.1, AC091069.1,
AC091304.1, AC092628.3, AC097499.2, AC098784.1, AC103563.6, AC104581.1, AC105009.1, AC107399.1, AC126407.1, AC133104.2, AC137527.2, AC137675.1, AC151960.1, AC226150.3, AE000659.41, AF196972.10, AF228730.5, AKIRIN2P1, AL049872.1, AL135842.1, AL138751.1, AL158839.1, AL162151.3, AL162426.1, AL356135.1,
AL645922.1, AP000244.11, AP000350.8, AP000358.5, AP000435.3, AP000457.2, AP000859.4, AP001506.1, AP001888.1, AP006288.1, APOBEC3AP1, ARL2BPP10, B3GNT2P1, B3GNTL1P2, BNIP3P2, BNIP3P6, BOD1P2, BPY2DP, XTBD1P1, XTBD1P2, XTBD1P3, CDY15P, CDY17P, CDY19P, CDY1B,
CDY20P, CDY2B, CDY8P, CH17-184J24.2, CH17-184J24.3, CH17-184J24.4, CH17-212P11.6, CH17-219N22.1, CH17-220P3.1, CH17-220P3.2, CH17-220P3.3, CH17-223I5.10, CH17-223I5.7, CHEK2P4, CHEK2P5, CNN2P11, COX17P1, CR753845.1, CR759815.1, CR847794.1, CRIP1P1, CRYGGP, CSTP2, CT47A1, CT47A10,
CT47A2, CT47A3, CT47A4, CT47A5, CT47A8, CT47A9, CTC-233O10.1, CTC-360J11.6, CTC-457E21.7, CTD-2008P7.7, CTD-2011G17.1, CTD-2031P19.4, CTD-2132H18.3, CTD-2132H18.5, CTD-2151A2.2, CTD-2194M22.1, CTD-2197M16.1, CTD-2200P10.3, CTD-2331H12.9, CTD-2335L22.6, CTD-2351A8.1, CTD-2358C21.2, CTD-2579N5.4, CTD-3073N11.7, CTD-3187F8.7,
CTD-3216D2.4, CXorf51A, CYCSP27, CYCSP30, CYCSP42, CYCSP44, CYP2A7P1, CYP2C56P, CYP2C59P, CYP3A137P, CYP4F36P, DASS-23B5.2, DASS-397D15.4, DASS-397D15.5, DDX39BP1, DEFA11P, DEFA7P, DEFB108C, DEFB115, DEFB116, DLGAP5P1, DNAJC19P2, DBET, E2F6P2, EIF4A3P1

Transcription factor: NKX2-6 (NK2 homeobox 6)
